GOBP_MAST_CELL_ACTIVATION_INVOLVED_IN_IMMUNE_RESPONSE
Homo sapiens, MSigDB 2026.2.Hs, GO biological process

mast cell activation involved in immune response

Exact source: GO:0002279

Members (47):
PLA2G3, GAB2, GNAI1, CD84, BTK, CLNK, PTPN6, RAB44, FER, PIK3CG, VAMP8, PIK3CD, IGHE, CBL, GPR15LG, FGR, ADGRE2, FCER1A, PDPK1, UNC13D, NR4A3, GNAQ, LGALS9, RAC2, MILR1,
FERRY3, GRP, SPHK2, GATA1, SNAP23, LYN, FES, SLC18A2, VAMP7, MRGPRX2, CD300A, SNX4, KIT, CHGA, TAC1, SCN11A, ENPP3, STXBP1, S100A13, STXBP2, GATA2, ADORA3
